Organism: Mus musculus
Source: Enrichr library MGI Mammalian Phenotype Level 4 2024
Set type: genes associated with a phenotype
Resource: http://www.informatics.jax.org/

Genes (9):
Anks6, Ccdc39, Dnaaf2, Dnaaf3, Dnah11, Dnah5, Dnai1, Drc1, Nek8

Set: Abdominal Situs Inversus MP:0011249
